Gene set: IRX2 human tf ARCHS4 coexpression
Species: Homo sapiens
Database: Enrichr library ARCHS4 TFs Coexp
Set type: genes whose expression correlates most with the named gene across public RNA-seq samples
Resource: http://amp.pharm.mssm.edu/archs4

Genes (299):
POU3F2, CCNI, INSM1, PKIB, HOMEZ, SPRYD4, ID4, PCDHA10, ARHGAP21, VTI1BP1, NR2F1, SCN1A, PTN, DDI2, WWC1, RP11-346I3.2, HSPE1, APELA, SLC7A8, ZBTB8B, PTPRN, TTR, ADAMTSL2, SALL2, SSR4,
FOXI3, ANKRD20A9P, HSPA4, IRX5, CBARP, SCG2, ZNF48, TTC8, RIN2, ELL2, SCRG1, NEUROD1, PCDH19, POU2F1, DRAXIN, ATP5MJ, ZNF423, SEZ6L2, FAM161B, HES5, ARFGEF3, MIDN, KCNH6, MEIS3, RGMA,
RP11-563H6.1, VANGL2, KIAA1549, KIF21A, TCEAL5, CFC1B, MOB1B, PCGF2, ENPP2, AC079150.2, PEMT, TMED4, FZD3, LGALSL, SSTR2, PCDH17, ACTG1P16, SOX21, CSRNP3, BASP1, KCNG1, POU2F2, SHROOM4, ANKS1B, TSLIG1,
CHGB, RCOR2, RPL17, SEMA5B, AKAIN1, COA3, PCSK2, KIF3A, GBX2, DYNC2LI1, ELAVL3, PTPRN2, UCHL1, BMS1P12, MIA2, KLHL1, ZNF618, NAA20, PTGIS, ASXL3, ZBTB20, EFS, IRX2-DT, TFAP2B, CASTOR3P,
NKX6-1, TMEFF1, POU3F3, LRP8, DENND2A, SOX2, MTCO1P25, WNT4, ACYP1, UCN3, DPYSL5, CTC-448F2.6, NUCKS1, PRRT2, TNRC6C, TMEM258, FSTL5, CHRNA7, GK5, FIGN, HRH3, HSP90AA2P, UBE2E2, ZRSR2, AC073415.2,
IRX4, TXNRD2, EBF1, SYT4, TRAPPC12, LRRN1, CDY4P, NSG2, TM4SF4, TTC3, RP11-385J1.3, BTC, RP11-677M14.5, USP42, POMT2, RP11-251G23.2, MYEF2, CDH4, DDX25, CELF4, TOX3, FLVCR1, PER2, DYNC2I1, GCG,
CPE, SEC62, AFDN, ABI2, CXXC4, PAK3, COX16, CTD-2114J12.1, NES, CPLANE1, RIMBP2, FAR2P2, ELAPOR1, RBX1, PAPPA2, CMB9-22P13.1, GPX6, RPP21, FGF23, RP11-255B23.1, HAUS6P3, RP3-497J21.1, TCF7L1, SRSF11, CCNB3P1,
PHB1P20, MATCAP1, SSTR3, FAR2P3, BEX1, FYB2, POU3F4, HMGB3, ADRB1, COX7C, RP11-130L8.3, TENM3, LMX1B, PCDH8, POU6F2, RAB3B, KCNH8, TUSC3, DTX4, HERC2P5, SCG3, AK7, NDUFB4P12, FAM133A, ACOT13,
PEG10, RUNX1T1, RP11-55K22.2, KLHL2P1, TMEM178B, TUBB2B, CIBAR1, GS1-393G12.13, RP11-44D5.1, TMEM176B, DCLK1, NTRK2, NOVA1, FGFBP3, FBXO16, ANKRD29, PRSS27, SEM1, AGBL3, GLRA3, SBK1, DPYSL3, SPCS1, ATP5F1AP2, EN2,
RMDN2, FRRS1L, ERVV-1, SCG5, ATP5F1E, FAP, COX7A2, PTGES3L, HERC2P8, BEX3, RND2, RBFOX3, TMEM236, ARL3, KIAA1958, LPAL2, NPAS3, ZC3H13, RP11-573G6.2, IRX1, CASK, GRAMD4P3, GTF2H5, MAP3K9, RUFY3,
UBL5, LOXL4, GTF2IRD1, IRX3, PCDHB16, SEMA6A, NME7, CRB2, NDUFB4, ABC7-42404400C24.1, KRT18P4, LIPG, AUTS2, GREB1L, CFC1, SLC30A8, COX7B, C22orf42, CIBAR1P1, ZBTB21, PCDHGB6, COX17, FGFR1, SERTM1, RP11-366M4.17,
RP11-478C6.4, CNTN4, RP11-382A20.3, WNK4, PTCH1, MAP6, FBXO22, ZNF197, PEA15, AL354828.2, PRXL2C, RSF1, DNAJC12, TENM2, MSANTD3, DPY19L2P4, SPINK9, CHCHD1, CYSTM1, FOXH1, NPIPA3, ZNF219, CACNG8, GTF2IP1
